Organism: Rattus norvegicus
Source: Rat Genome Database disease ontology annotations
Evidence codes: ISO sequence orthology

Genes annotated directly (1):
- Mtm1 (myotubularin 1): ISO from OMIM; ISO from ClinVar PMID:10063835

Disease: centronuclear myopathy X-linked
A centronuclear myopathy that has material basis in X-linked inheritance of mutations in MTM1 on Xq28.
Identifier: DOID:0111225
Synonyms: CNMX; MTMX; XLCNM; X-linked myotubular myopathies; X-linked myotubular myopathy; XLMTM
Parent terms: is a centronuclear myopathy; is a congenital structural myopathy
